WP466 DNA Replication
Homo sapiens, miEAA, miRWalk Pathways mature

microRNAs (82):
hsa-miR-149-5p hsa-miR-148b-3p hsa-miR-26a-5p hsa-miR-24-3p hsa-miR-99a-5p hsa-miR-376a-3p hsa-miR-193b-3p hsa-miR-449b-5p hsa-miR-19b-3p hsa-miR-92a-3p hsa-miR-99b-5p hsa-miR-484 hsa-miR-769-3p hsa-miR-744-5p hsa-miR-186-5p hsa-miR-10b-5p hsa-miR-222-3p hsa-miR-92b-3p hsa-miR-185-5p hsa-miR-324-5p hsa-miR-29a-3p hsa-miR-130b-5p hsa-miR-122-5p hsa-miR-378a-3p hsa-miR-339-5p
hsa-miR-615-3p hsa-miR-15a-5p hsa-miR-100-5p hsa-miR-31-5p hsa-miR-197-3p hsa-miR-455-3p hsa-miR-30a-5p hsa-miR-505-3p hsa-miR-130b-3p hsa-miR-101-3p hsa-miR-93-3p hsa-let-7b-5p hsa-miR-1226-3p hsa-miR-146a-5p hsa-miR-361-3p hsa-miR-23b-3p hsa-miR-335-5p hsa-miR-885-5p hsa-miR-142-3p hsa-let-7c-5p hsa-miR-192-5p hsa-miR-1260b hsa-miR-501-3p hsa-miR-124-3p hsa-miR-1-3p
hsa-miR-183-5p hsa-miR-1180-3p hsa-miR-320b hsa-miR-361-5p hsa-miR-196a-5p hsa-miR-1301-3p hsa-miR-1296-5p hsa-miR-449a hsa-miR-302d-3p hsa-miR-423-3p hsa-miR-503-5p hsa-miR-324-3p hsa-miR-20a-5p hsa-miR-93-5p hsa-miR-500a-5p hsa-miR-877-5p hsa-let-7e-5p hsa-miR-296-3p hsa-miR-26b-5p hsa-miR-103a-3p hsa-miR-501-5p hsa-miR-18a-5p hsa-miR-31-3p hsa-miR-215-5p hsa-miR-16-5p
hsa-miR-34a-5p hsa-miR-320a-3p hsa-miR-221-3p hsa-let-7a-5p hsa-miR-155-5p hsa-miR-98-5p hsa-miR-1914-5p
